Organism: Homo sapiens
Source: DisGeNET, all sources
Class: Disease or Syndrome

Score 0.1 to 0.3 (24):
INS, ACAT1, CA5A, GCDH, GCK, GYS2, HMGCL, PDX1, KCNJ11, OXCT1, PCK1, PLAGL1, SLC16A1, STAT3, ABCC8, SLC25A13, MCCC1, HYMAI, MCCC2, MCEE, TANGO2, MMAA, MMAB, ZFP57

Score below 0.1, mostly text-mined (2):
BGLAP, GPT

Disease: Ketonuria
UMLS: C0162275
